# integrin biosynthetic process

Organism: Bos taurus
Source: Gene Ontology annotations
Aspect: biological process
Evidence codes: IEA electronic annotation

The chemical reactions and pathways resulting in the formation of integrins, a large family of transmembrane proteins that act as receptors for cell-adhesion molecules.

Genes annotated directly (1):
- COL5A1 (collagen type V alpha 1 chain): involved in, IEA

Identifier: GO:0045112
Synonyms: integrin anabolism; integrin biosynthesis; integrin formation; integrin synthesis
Parent terms: is a macromolecule biosynthetic process; part of plasma membrane organization
